# PROGRESSIVE EXTERNAL OPHTHALMOPLEGIA

Organism: Homo sapiens
Source: Enrichr library ClinVar 2025
Set type: genes associated with a disease
Resource: https://www.ncbi.nlm.nih.gov/clinvar/

Genes (11):
DGUOK, FANCI, POLG2, POLGARF, RNASEH1, RRM1, RRM2B, SLC25A4, TK2, TOP3A, TWNK
